Organism: Homo sapiens
Source: SynGO expert annotations, shown on human orthologs

Genes annotated directly (1):
- ALK (ALK receptor tyrosine kinase): (Intact tissue, Genetic transformation, RNAi / shRNA, Electrophysiology) PMID 22949158

Synaptic term: trans-synaptic signaling by neuropeptide
Identifier: GO:0099540
Parent terms: under trans-synaptic signaling
